Organism: Homo sapiens
Source: Harmonizome dataset TISSUES Text-mining Tissue Protein Expression Evidence Scores
Set type: tissue
Association: protein-tissue associations from automated text-mining of biomedical literature
Measurement: association by text-mining

Genes (1644):
CASP3, TNF, ANXA5, CASP8, JUN, BAX, HBG2, CSF2, PARP1, PTGS2, IL1B, ITGAM, BCL2L1, TLR4, CASP9, CD34, NFKBIA, AKT1, IL2, TP53, NOS2, ABCB1, DHFR, TOP1, TFRC,
IL3, TYMS, ABL1, FASLG, MAPK8, TLR2, DCK, CD4, TNFSF10, IL6, ICAM1, SRC, BCL2, MYC, NFE2, JAK2, TF, IFNA1, CARD17P, LCK, CD33, HDAC9, STAT1, EVPL, NFATC1,
EPOR, MMP9, FPGS, MPO, RARA, DECR1, XIAP, FOS, CDKN1A, CCL2, HMOX1, FADD, MX2, FLT3, CRKL, FN1, CAT, BCR, CDK2, CTSK, NFAT5, STAT3, VCAM1, ACP3, SYK,
MYD88, ITGA2B, SELE, ABCA1, BIRC5, LYN, SCARB1, ALOX5, CXCL8, THPO, HSPA4, SPTB, CDA, CSF1R, MAPK14, REL, SOD2, CBL, TRAF6, SCARB2, CD36, PTPN11, ITGA4, MPL, H3-7,
H3-3B, H3-3A, NCAM1, SELPLG, MYB, MAPK3, CD38, HRAS, CD59, EPO, KLF1, CEBPE, AIFM1, TGFB1, ITGB3, HMGB1, CREB1, VDR, FUT4, F3, DIABLO, EGR1, CD86, CCNB1, CDK1,
CCND1, HSP90AA1, CDK4, PLCG1, TNFSF11, CCL3, MTOR, PPARG, CD19, PRF1, ITGAL, GATA2, FCGR1A, IL1A, PTPA, BCL2L11, WT1, ALB, VAV1, CD7, ODC1, IRF1, RELA, SELP, ABCC3,
SPN, PTPRD, GRB2, PTPN12, IRAK1, TNFRSF1A, HBE1, PML, DNTT, HCK, FYN, IL2RA, CASP2, B3GAT1, ITGA5, LY96, NPM1, TAT, H2AX, TAL1, FTL, RARS1, TOP3A, CD80, ERVW-1,
FTH1, RBL2, ABCG1, TXN, RAC1, IL10, RUNX1, TLR9, CCND3, CASP6, CDKN2A, F2, DNAH8, CCR5, RAC3, PRKDC, CD69, CD40, CD247, C5AR1, GSTA4, IMPDH1, DACH1, NPRL3, APAF1,
GZMB, FPR1, PLA2G1B, FCER2, CALM3, CALM2, MOB2, NOMO1, CALM1, SPI1, GSTA1, GSTA2, FES, FER, ADA, GSTA3, FPR2, IL4, TOP2B, PTPN3, KLRK1, TERT, ELANE, ETS1, RB1,
CDK6, TREX2, CD44, ZHX2, CXCL12, ACTG1, BIRC3, RAC2, JAK1, UGCG, HDAC1, CDKN1B, MDM2, TLR3, H4C13, IL5, H4C16, LAMP1, DNMT1, DCSTAMP, LTF, FECH, ATM, SELL, H4C3,
H4C2, H4C1, H4C6, H4C5, H4C4, H4C12, H4C11, H4C9, H4C8, H4C15, H4C14, JUND, ABCG2, GPX1, LCP2, NUCLEOLIN, APOE, ACTB, SP1, ABCC1, CHEK1, GPX4, CSF2RA, HLA-B, TLR6,
MMP2, CCR2, GATA1, SLC29A1, PDCD5, CTSB, CD9, HBB, CASP10, PTEN, GPX5, CSF3R, ASRGL1, NR3C1, NLRP3, IGHV3-30, HSF1, HMBS, TMEM132D, BIRC2, PF4, ITGA2, NPTN, HLA-A, NFKBIB,
RUNX1T1, CXCL10, CD83, MOB1A, ZSCAN1, CDC25C, INS, RPS6KB1, BTK, MZF1, HBZ, DNMT3B, CD58, PPIA, IFNG, SMPD2, GYPE, ATR, FCGR2A, GADD45A, KITLG, CD5, SATB1, FGR, INPP5D,
TNFSF9, FCER1A, FOLR2, RHAG, TNFRSF11B, MEIS1, PLD2, CASP7, IL18, CALCR, PRDX5, ETS2, CD81, TLR1, P2RX7, IMPDH2, PNP, IKBKB, LDB3, TOM1, STK38, TIMP1, RNASEH2A, KRAS, IFNB1,
CD63, LPA, SEBOX, AHCY, CCR1, SLC11A1, CTRL, MEFV, PTGS1, NFE2L2, CCND2, NOTCH1, HPRT1, GLB1, GAPDH, ALAS2, CDC25A, MIR146A, ZBTB16, CSN1S1, DAXX, ITGB2, TSPO, LYZ, CCL15,
OLR1, LGALS4, TNFRSF10B, GART, ASNS, ICAM3, DGUOK, STMN1, CDC42, EDRF1, PLG, CD55, MAPKAPK2, CXCR4, HSPD1, RBL1, STAT5A, IRF3, LTA, PCNA, FUT7, JAK3, LMO2, ANXA1, PRTN3,
SPG7, AKR1B1, CD14, TLR7, EIF2S1, TNFRSF1B, MAP2K1, MGAM, ADK, VEGFA, DDIT3, B2M, RAP1A, CHL1, GYPA, CCL4, CD47, PIM2, P2RY2, GNA15, ALPG, ALPL, ALPP, APOA1, KAT5,
EIF4EBP1, GNA11, CCL13, YY1, CD53, PCLAF, PLAU, TRAC, CD40LG, ARF3, LAT, SOCS3, HIF1A, ADCY2, PRAME, CXCR1, LGALS7, STAT6, PITPNA, H2AC18, H2AC19, H2AC20, CSF1, LPO, GSTP1,
KLRC1, HLA-C, KLRD1, EIF2AK3, RAP2B, PPARA, STAT2, GUSB, HSPA8, DCTD, BSG, CTSG, SPTA1, HOXA9, H2BC7, H2BC4, NT5E, LGALS1, RIPK1, TNFSF13B, HOXD9, SPHK1, H2BC26, H2BC18, H2BC9,
H2BC5, NRAS, CDKN2B, H2BC1, MNDA, STYK1, HLA-E, ATL2, CD2, S100A9, ADAM17, MBTPS1, CEACAM8, SAR1A, RELB, DTYMK, PI3, C19orf48P, MTAP, ARF1, GC, CSNK2A1, HDAC2, HTRA2, SRGN,
FERRY3, CXCR2, ATIC, ULBP2, PTGDS, PSMB5, MAF, ETV6, IDO1, F2R, FEN1, GNLY, IRAK4, GSN, PPP1CC, PDGFB, TK1, LGALS3, FGFR1OP2, CEBPB, RHCE, KEAP1, THBD, TESC, BECN1,
MNX1, HSP90AB1, CD3G, MECOM, PPP1CA, EPX, LDLR, RAB1B, CCL5, IL15, TYK2, GZMA, HDAC6, KLF10, CALR, CR1, CRK, MAP2K3, CD22, ARHGDIA, ORAI1, KMT2A, CFLAR, RNASE2, MRC1,
ULBP1, POU2F1, HAMP, RHD, TEP1, AMD1, CD209, PPP2CA, HBD, FOLR1, SMPD1, PRM3, NME4, CREBBP, PLA2G2A, IGF1, DLL1, CAST, TRIM24, PLA2G10, TENT4A, GFI1B, CD68, CD79A, CNR1,
CD276, GAB2, GLIS2, RPSA, BAD, CYTH1, HLA-G, GP1BA, AIM2, ENDOG, TCF3, ESR1, STIM1, LOX, PPP2CB, MCRIP2, MCOLN1, PXN, ATG5, MAFK, S100A8, PRIM1, IL4I1, CADM1, DHODH,
ZNF266, ANXA2, PLEK, GSR, NME3, GTF2B, WEE1, FPR3, MAPK1, CCL22, APOBEC3G, ANPEP, MYBL2, RNASEL, XRCC6, IFNA2, MVP, SIRT1, CTSA, MAPK9, CD226, CTSS, TUBA1A, HSF2, HNRNPDL,
ART4, CHMP5, HOXB6, NR1H3, PADI4, ITGB1, NUDT3, POLI, ACOT1, CPOX, P4HB, DNA2, RCC1, TBXAS1, MYEOV, EIF4E, IL32, MAP2K4, EGFR, PLCG2, PITPNB, PTK2B, SKP2, NOD2, BCKDHA,
PPP3CA, GADD45B, GP9, EIF1AD, PPP1CB, CD177, IRAK3, PTS, TRAF3, ITK, HBA1, SRI, CEBPD, HBA2, MAP3K20, RAPGEF1, IL1RN, HECA, AURKB, PPP6C, PPP3CB, NLRP4, E2F4, PPAT, BANF1,
DDX41, HDAC8, RNASE3, MICA, CASP4, DNMT3A, IFI16, FLT1, SERPINB2, PPP5C, RPA2, H2AC8, H2AC4, PPP3CC, CENPV, PTAFR, OCSTAMP, MSN, NUMA1, STAT5B, HNRNPL, RNASE1, HBQ1, UHRF1, OR10A4,
LTC4S, CTPS2, NQO1, VWF, HNRNPC, NEU3, PPEF1, AGER, PLA2G4A, CA2, CIITA, FCER1G, SARS1, IL5RA, CD151, HADHA, IRF2, NCF2, EEF1A1, COPG1, FKBP1A, ZNF16, RETREG1, FBXO17, FGFR1,
SIRPA, MIR17, DHX32, BCL11B, IL13, TNS1, PDCD4, PSMC6, PPBP, P2RY11, PPAN-P2RY11, SLC39A2, LMNB1, TLR5, CILK1, GGH, CBFA2T3, MLLT3, ABL2, IL18BP, IRAK2, CTCF, WAS, FOSL1, DLX4,
ZNF43, BLZF1, CD28, TIRAP, STN1, CCR7, C3AR1, SGMS1, PTGER4, CSK, HNRNPA1, RAB8A, LIG4, MX1, SOCS1, KLF4, USF1, TMEM11, CANX, JUNB, OAT, PAK2, MLLT1, SOAT1, EZH2,
NCR1, ELAVL1, CCNA1, HSPA9, MIR210, ARHGDIB, BNIP3, KIT, RAB21, MIF, PTPN1, BID, CTSD, EIF3A, IFNGR1, TYMP, MAP3K7, AK6, CXCL2, GATA3, HDC, THY1, CAMK2B, MMP1, TFCP2,
MIR222, ESAM, CAV1, PHB1, SPP1, NME2, LYL1, GASK1B, CCL4L1, HDAC3, IER2, LIG1, PTPN6, CYP24A1, TGM2, H2AC14, H2AC7, H2AC12, H2AJ, ATF6, HOXB7, DOT1L, MACROH2A2, ANXA8, AIRE,
PPP4C, CTPS1, IFIT2, OSGEP, GFI1, H2AC17, H2AB1, H2AB2, H2AZ2, AFF1, H2AC11, ILF3, POLD1, SAMHD1, MAP4K5, BCAM, MAPT, ACP5, KDM1A, CRLF3, MITF, PDE4A, CRP, CXCL9, ABCC4,
E2F3, KLF3, IL6R, MOB4, GSK3B, ENO1, SIRT2, CCL3L1, MACROD1, DYNLRB1, HEMGN, AGO2, HMGB2, IRF8, KIR2DL2, IGF1R, CDK9, HNRNPD, ATRAID, NAMPT, DFFB, BCL2L12, NOS3, PBK, BCL11A,
EZR, FUT1, CCL8, NFATC2, PIAS1, CSF3, TSC22D3, DAPK1, ISG20, CCL20, CD1A, MIR21, HNRNPK, MACROH2A1, HADHB, EEA1, P2RY6, CCL4L2, IL2RG, CDKN2D, MMP10, FIP1L1, PLIN2, FUT3, RPS5,
RASA1, TRADD, ERMAP, CCDC12, KIR2DL1, TRAF1, TERF1, LPL, C1GALT1C1, RACK1, IFNAR2, AHSP, FGF2, PIGA, PRKN, MOGS, POLDIP3, ABCB10, SLC2A1, ABCB4, NT5DC3, FAU, APEH, OGG1, MXI1,
NLRC5, TNFSF8, CKAP2, RHO, PRDX6, TNFRSF11A, MAP4, SLC4A1, PYCARD, ZFPM1, PTGES, CYP26A1, CX3CR1, FAF1, RBPJ, LMNB2, LBR, TGM1, CNTN5, GMPR2, CHERP, CLEC4M, VEGFC, ENGASE, MTDH,
XPO1, ATF4, TYRO3, OSCAR, KCNH2, BST1, NOD1, LITAF, ABCB6, ATG7, PMAIP1, SMARCAD1, RPS19, CYBB, AZU1, ARFIP1, BUB1B, CAMP, MSH2, RBMS1, NAA50, CD3D, ATF3, DYRK1A, SUZ12,
PCBP1, CAPN2, SERPINA4, CD82, ICAM2, CD37, IKZF1, HOXB8, HPX, CYP1B1, CYP27B1, TCIRG1, NFYA, GCLM, MMUT, IL12B, ID4, CMTM8, CACNA2D4, POR, IMMT, IL4R, NOC4L, GLO1, TMPO,
TLK1, DNM2, KDR, IRF6, ARHGAP1, PARG, SLC19A1, CASP5, TYR, AKAP8, TLR8, MAP2, PRMT1, MBP, SNORD84, JAG1, FAM30A, CNTN2, CEACAM1, ACKR1, CCN3, CCNT1, TIMP2, TREM1, PDE6D,
MOB1B, DHPS, HRH2, XBP1, APOB, CD46, ID1, SLC29A2, LEP, MTX3, S100B, MGAT5, LTB4R, UCK2, CCNE1, HLCS, SRSF2, TCN2, PCBP2, KIR3DL1, CD1D, NSUN5P2, TPMT, IFIT1, GSS,
COPS5, CR2, CES1, CCNE2, PLA2G7, ACHE, FASTK, MALL, KHDRBS1, CCL7, AKR1C3, EIF2AK1, ITPR1, IL9, NUP88, MAP3K5, RIPK2, BCL2L10, IL11, SOCS2, NUP98, LY6E, BGLAP, TYROBP, BAG1,
ANK1, UBA7, AURKA, NCCRP1, MME, IL7, INSR, MYCBP, MARK2, PTPRO, CD300LF, CDC37, TADA3, DTWD2, NFKB1, WT1-AS, MRPS7, DPP4, IFNA21, SIGLEC14, PLSCR1, MERTK, STING1, DAB2, IFNA17,
PDE4B, BPI, LBP, CCL24, TGFB2, POLD2, CISH, PLK4, PIM1, MIR22, PPIG, FARSB, RXRA, INPPL1, TBX21, PRKD3, SERPINE1, CCNA2, GP6, ACE, APRT, HOXB4, KSR1, ZNF382, HSP90B1,
RET, PSMA7, MAFB, SLC28A2, SP100, EIF4G1, HSH2D, CCR3, AMBP, CXCL6, HPR, CDK5, VIP, RPS3A, FKBP4, STK38L, MIR221, GRAP, MFGE8, HMGCR, PLIN3, DNASE1, TNFRSF6B, MSR1, TNFRSF10A,
LRPAP1, MAP4K1, POU2F2, ERBB2, CAMK2G, AHR, PREB, SFRP5, ATF2, MMP3, TMED5, TMEM123, ZMYM2, NLE1, RPS6KA5, CD48, PRKAR2B, ZC3H12D, MAP3K8, TNFAIP3, FUT5, ARFIP2, P2RY14, PTPRC, MAML1,
GET1, PLK1, CTSC, CCL25, ISG15, ANKHD1, NAT14, RIGI, FARS2, IRF9, NUDC, CD6, CRYZ, POLR2F, MTSS1, PRKD2, ACO1, UPF1, HNRNPA2B1, ULBP3, HSPA5, HSPA1A, GLRX, ADORA3, RAB1A,
DUOX2, ALAS1, DGKA, DUOX1, CXCL1, RPS21, YBX1, ZBP1, E2F1, LAT2, MMD2, ZNF224, TFAP2A, C1QBP, VIM, CXCL16, HIGD1A, STX1A, DNAJA1, PDGFRA, CLCN7, IL18RAP, CCT4, ZNF257, TSPAN1,
MKNK1, F8, NBPF10, RASA3, CCNC, VCL, GZMK, STX10, PIK3C3, PBXIP1, OSTM1, MSRA, FKBP5, STK4, TRAF4, TRPC1, LY6G6E, ARG1, TGFA, NSG2, SERPINB10, ST8SIA2, MAPK11, TRIM5, CCL17,
XAB2, VNN2, TMSB4X, NOX1, EIF3M, TSKU, PLAT, CX3CL1, RABEPK, SH2B3, CTSL, LGALS9, SRSF1, VIL1, ARHGEF1, PAX5, LAMP2, G6PD, BCAR1, PLCB2, HLA-DPA1, ABCB7, TXNIP, IL24, SERPINB6,
IER3IP1, TP53INP1, PROS1, IGKV3-20, CYB5A, SPIB, F10, HP, CCDC6, CUL2, CHORDC1, SIGLEC15, BRAP, PTGIR, NT5C2, LRG1, GINS2, RALBP1, MTURN, MARK3, MGAT3, SEC62, RAP1B, TFR2, ITGA8,
MKNK2, GABARAP, BIRC7, KDM6B, FCGR2B, HINFP, RFC5, FOSB, TRAF2, RGS1, NUP214, SRRM1, F7, TXNRD1, TCF12, BAK1, PRDX1, MIR223, MMD, CLCA4, EEF2, MST1, GPLD1, GOT2, JDP2,
SERPINB9, DDX51, HNRNPU, ST6GAL1, NMS, MGAT4C, GIPC2, RDX, SPR, BRD4, GMPR, TAC1, NGF, VIRMA, AXL, KEL, SDC1, FCGRT, NFE2L1, SIGLEC9, LIFR, TPT1, PAOX, GPR176, FKBP2,
MAT2A, GCLC, MAGEA1, EP300, CIAPIN1, KLF11, CNOT2, THBS1, HLA-DRB1, MAP4K2, RBM15, SERPINH1, RGS2, EIF5A, MIR130B, TANC1, GCH1, F9, PLA2G15, DBNL, ASB2, DDIT4, RBM33, SLC25A37, APBB1IP,
MLH1, CYP51A1, GRK2, SDC2, KLRB1, SAT1, SLC6A7, POMC, ARAF, RPS27A, BCL6, EPB41, PRP4K, S1PR2, MADCAM1, MCEMP1, DDX39B, NIFK, EDNRB, MIR181C, WNT5A, LRFN4, CA1, NCF1C, DDX19B,
RAB27A, CLCA2, SLC35G1, LCE1C, EBAG9, RRM1, LIG3, DNAJB1, HRG, B3GNT5, RAPGEF3, TNFRSF14, TBK1, MMP8, COTL1, CCR9, KNTC1, ZFAT, CXCL14, MCL1, KLF2, HNF4A, H1-2, PAEP, PMP2,
GRAP2, RASGRP1, CYP2B6, BPIFC, SMARCA4, PTK7, ADAM28, PTGDR, CIP2A, ART3, EPHB4, STAC, SQSTM1, DUSP7, DNAJC28, MMP13, PDS5B, IFT70B, DOCK5, VPS53, NCR2, OGT, PTH, ZNF256, TLX3,
PTPN13, ETV4, EIF2AK2, EEF1A1P6, ITPR3, BBOX1, PPP1R14A, XPO6, CYP1A1, CD99, CHKA, PNN, CXCR5, NPS, C6orf120, PPOX, CTSZ, S100A6, ZNF347, CLC, DEK, REN, FBP1, IL12RB1, ADSL,
SUV39H1, KLK15, MIR10A, PLEKHO1, NCF1, PPARD, CCKBR, CD1E, KDM3B, RAG2, GNAQ, HBG1, CXCL3, NAIP, CTDSPL2, ADAM15, SF3A3, SLC40A1, UBTF, PRKCA, CFH, FGFR2, VPS16, B3GALNT1, MKI67,
CEACAM3, PTPN9, ARHGAP44, CERK, MIR27B, ZFYVE9, KLRC2, PRSS3, DAZAP2, TP53I11, HSPE1, PLD1, HSPA1B, PDZD4, FERMT3, PRDX2, PPP2R5C, HIGD2A, RO60, FURIN, USP18, TSG101, ZNF254, CYFIP2, MT2A,
SREK1, GPR68, AKT2, SERPINA2, PSMD1, ADAM10, FGF1, STK3, SRSF7, FBLL1, YWHAG, GCNT1, SPIRE1, SCN2A, ITGB7, CD24, TMX1, GLIPR1, FOXP2, NGFR, LY6G5C, POLR1H, SP140, SIN3A, TNK1,
RPS25, SLPI, SIT1, KNG1, TAB1, CDK7, IL17A, HPGD, SLC48A1, NMT1, SLC6A6, CCNT2, BCL6B, TICAM2, ECI1, SERPINB1, SMAD2, RAB20, CST9, ZNF8, NFIL3, PKM, PSMB10, NLRP2, EN1,
TELO2, ATP2A3, PLTP, PHF23, TRIB2, NINJ1, SH3BP2, EFNB1, RPS6, FBXO6, NPY, CD96, CXCL5, LMAN1, PAK1, BAALC, SMAD3, FADS1, EFR3A, PADI2, DNASE1L3, IRS1, SNHG12, CDH1, SFRP1,
MMP11, MICB, ENPP3, SLC11A2, TLX1, CD1B, SLC17A9, RBSN, IL3RA, MET, SDHAF2, RPS6KA1, NQO2, TRIM39, PNPLA2, GPER1, EIF2S2, HAGH, GNG8, GTF2H3, SETD2, ITGA6, RRN3, PPP3R1, PGF,
APOH, DDX12P, ZC3H3, TRPV5, ECHDC3, CARD8, GUCY2C, SLC22A1, LAIR1, BIRC6, SMPDL3A, RETREG3, CDIPT, ARAP3, TNC, LCN2, CLCA1, USF2, ENO2

Gene set: leukemia cell line
